Organism: Homo sapiens
Source: miEAA, miRWalk Pathways mature

microRNAs (59):
hsa-let-7a-5p, hsa-let-7b-5p, hsa-let-7e-5p, hsa-let-7f-5p, hsa-miR-1-3p, hsa-miR-100-5p, hsa-miR-106b-5p, hsa-miR-10a-5p, hsa-miR-1226-3p, hsa-miR-1229-3p, hsa-miR-124-3p, hsa-miR-1260b, hsa-miR-128-3p, hsa-miR-1301-3p, hsa-miR-130b-5p, hsa-miR-151a-3p, hsa-miR-152-3p, hsa-miR-155-5p, hsa-miR-15b-5p, hsa-miR-16-5p, hsa-miR-183-5p, hsa-miR-186-5p, hsa-miR-18a-5p, hsa-miR-192-5p, hsa-miR-193b-3p,
hsa-miR-196b-5p, hsa-miR-19b-3p, hsa-miR-21-5p, hsa-miR-215-5p, hsa-miR-23b-3p, hsa-miR-26b-5p, hsa-miR-27a-3p, hsa-miR-29c-3p, hsa-miR-3176, hsa-miR-32-5p, hsa-miR-320a-3p, hsa-miR-320e, hsa-miR-324-5p, hsa-miR-328-3p, hsa-miR-335-5p, hsa-miR-34a-5p, hsa-miR-378a-3p, hsa-miR-421, hsa-miR-455-5p, hsa-miR-484, hsa-miR-497-5p, hsa-miR-503-5p, hsa-miR-615-3p, hsa-miR-7-5p, hsa-miR-769-3p,
hsa-miR-769-5p, hsa-miR-877-3p, hsa-miR-877-5p, hsa-miR-9-5p, hsa-miR-92a-3p, hsa-miR-96-5p, hsa-miR-98-5p, hsa-miR-99a-5p, hsa-miR-99b-5p

microRNA set: hsa00280 Valine leucine and isoleucine degradation
